# Phosphatidylinositol signaling system

Organism: Rattus norvegicus
Source: miEAA, KEGG mature

microRNAs (14):
rno-miR-212-3p, rno-miR-144-3p, rno-miR-26b-5p, rno-miR-21-3p, rno-miR-132-3p, rno-miR-384-5p, rno-let-7a-5p, rno-miR-216a-5p, rno-miR-351-5p, rno-miR-181d-3p, rno-miR-21-5p, rno-miR-30c-1-3p, rno-miR-1-3p, rno-miR-26a-5p
